Transcription factor: ZNF182 (zinc finger protein 182)
Species: Homo sapiens
Database: ChEA3 tissue library, circulatory
Content: genes co-expressed with the factor in samples of this tissue

Co-expressed genes (300):
STIMATE-MUSTN1, ZBTB26, ZNF589, HORMAD1, KCNH8, AHSA2P, FAM169A, ABCA12, RP11-206L10.2, EVPL, MST1R, OGT, SF3B1, KLRC3, VWDE, RESF1, PAIP1, NEK3, WDR72, CLDN1, NUP210, ANXA8, CYP4F35P, SACK1B, PADI2,
COL26A1, GUSBP1, XPO1, ARRB2, IGFL1P1, ASPNAT, SEPTIN3, KLRC2, SH3GL1P1, GRB7, NSUN5P1, POT1, MYO5B, ALOX12B, HOXC13, CDH26, PHF21A, H2AB2, CELSR3, SFN, CEP57, TMEM270, CELSR2, AC013467.1, DMAP1,
TMEM40, RP13-492C18.2, SMG9, GMPS, MCIDAS, GOLGA8J, LCN2, AGAP14P, IFNLR1, SLCO4A1, PLEKHG4B, LUC7L3, EEF1A2, PDIK1L, RP11-392E22.9, RIPPLY2, TNNT1, HAL, NR2C1, ZNF138, TSSK4, TMEM268, GRIPAP1, PHF21B, ZNF235,
PADI3, DROSHA, OR2A7, FAM111A, ENTPD2, COCH, P2RY13, HKDC1, RP11-22B23.1, DTNB, CAMSAP3, MAPK8IP2, LBX1, RBM33, H1-0, CT45A7, CTB-102L5.4, PRSS22, VAMP1, ISYNA1, ZNF510, KRT8P36, RP5-966M1.6, CA11, RAB19,
HNRNPA3P15, RBL2, PAXIP1, MFSD6, RP11-613E4.5, ZNF84, KIRREL2, RNF175, MDH1B, S100A1, KMT5B, NEUROG2, NMU, SNX5, CT45A5, SLC9A2, DOCK3, ICE1, CDC25B, DMKN, HES6, OTULINL, NCBP3, WDR59, GRIN3A,
FAM156A, ZNF75D, SSTR5, C19orf33, CNTROB, DDX12P, ZNF266, FRG1BP, CTD-2331H12.5, RP11-402G3.3, CHD5, OR2A9P, HESX1, DMTF1, PCMTD2, SHTN1, PPP1R21, MLLT10, ARHGEF16, DMP1, MS4A4E, DDX11, PALM3, C2CD4C, PAQR6,
TOM1L1, CFAP44, ADGRB1, C5orf34, WFDC2, ANKRD20A8P, BRSK2, PLS1, DPH7, PARP6, BRD7, ASXL1, ZNF83, L1CAM, MTCO2P11, GOLGA8N, PPP1R3E, USP43, RIMS3, ANKRD6, ARL14EPL, RTN4R, PDSS1P1, EZH2, HOOK1,
TSSK3, USF2, DZIP3, ZNF700, OR2B6, RAPGEF3, WASH3P, MTMR8, KCNJ5-AS1, CDC42BPG, DRC10, RHOV, GJB7, PTPN3, EWSR1, SPINT2, LHX1, PHF3, GAD1, TERT, DNAAF3, DDX17, SP1, PTPRA, ADAM22,
IGSF3, ZDHHC22, CSPG5, MACROH2A1, C11orf65, MTCO1P11, NACA, PNISR, CPSF6, CDK19, HMGB2P1, WWC1, CT45A3, AP000347.2, KRT80, CALB1, RECQL4, ETAA1, LSR, LRRN4, TSGA10, TIFAB, RIBC1, SRSF11, DNAI1,
PPP4R3B, CEP70, LRP5L, ADAM11, INMT-MINDY4, UBA2, LRRC37B, CT45A6, MAP7, CDK5RAP2, DSG2, RP11-149F8.3, OTX1, TARBP1, SPEF2, USP1, ZNF664, CT45A1, KRT8P11, PROC, RAD50, NT5DC1, CCDC146, MT1B, H2AB3,
CCNL2, RP11-419C5.2, ARHGAP33, CHRM4, SUGP2, TP73, TUBB8P7, CTB-54O9.9, CCDC88A, WWOX, PDZK1IP1, CLPSL2, ZNF251, DEFB1, NRIP2, HP1BP3, C2CD5, SFMBT1, ROBO2, CYP4F29P, LUC7L2, CYP4F12, GNAS, TIA1, FAM81A,
CIB2, GALNT14, TPM3P9, LRFN1, RHEBL1, OGG1, GOLGA8A, KLHL14, RP11-392E22.5, TRMU, KIFC2, CFAP91, CTHRC1P1, WDR91, MYBL2, CITED4, GOLGA8B, KIAA0319, CDRT15P10, TLCD4-RWDD3, LARGE2, OVOL2, WDR19, LRTM2, GABRP
